negative regulation of calcium:sodium antiporter activity (GO:1903280)
Homo sapiens, miEAA, GO Annotations indirect mature

microRNAs (27):
- hsa-miR-100-5p
- hsa-miR-10a-5p
- hsa-miR-122-5p
- hsa-miR-1281
- hsa-miR-197-3p
- hsa-miR-3155a
- hsa-miR-3155b
- hsa-miR-3160-5p
- hsa-miR-3187-3p
- hsa-miR-411-5p
- hsa-miR-4435
- hsa-miR-4524a-3p
- hsa-miR-4524b-3p
- hsa-miR-4701-5p
- hsa-miR-4714-3p
- hsa-miR-4716-5p
- hsa-miR-4755-3p
- hsa-miR-4778-3p
- hsa-miR-4781-3p
- hsa-miR-484
- hsa-miR-548s
- hsa-miR-588
- hsa-miR-6795-3p
- hsa-miR-6823-5p
- hsa-miR-6826-3p
- hsa-miR-6832-5p
- hsa-miR-6875-3p
